Organism: Bos taurus
Source: Gene Ontology annotations
Aspect: biological process
Evidence codes: IEA electronic annotation; NAS non-traceable author statement

Genes annotated directly (1):
- EDN1 (endothelin 1): involved in, NAS PMID:3056409; IEA

Genes annotated directly: involved in, IEA (9):
ADRA1A, ADRA1B, ADRA2A, ADRA2B, ADRA2C, AGTR1, EDN2, EDN3, HTR1A

Further genes annotated to more specific terms (20):
AVPR1A CALHM5 HRH1 MYLK TBXA2R SVEP1 AVP BMPR2 F2R ITGA4 ZDHHC21 AVPR2 DOCK5 AVPR1B FGG DOCK4 ADRA1D HRH2 ITGB1 OXTR

GO term: regulation of vasoconstriction
Any process that modulates the frequency, rate or extent of reductions in the diameter of blood vessels.
Identifier: GO:0019229
Parent terms: is a blood vessel diameter maintenance; is a regulation of blood circulation
Regulates: regulates vasoconstriction
Child terms with annotated genes: regulation of vascular associated smooth muscle contraction (5); negative regulation of vasoconstriction (6); positive regulation of vasoconstriction (12)
